Organism: Homo sapiens
Source: miEAA, miRTarBase mature

microRNAs (51):
- hsa-miR-6715a-3p
- hsa-miR-9-5p
- hsa-miR-3662
- hsa-let-7b-5p
- hsa-miR-4451
- hsa-miR-6807-5p
- hsa-miR-1252-3p
- hsa-miR-3927-3p
- hsa-miR-548c-3p
- hsa-miR-4677-5p
- hsa-let-7g-5p
- hsa-miR-218-1-3p
- hsa-miR-4500
- hsa-miR-6832-5p
- hsa-miR-4799-5p
- hsa-miR-659-3p
- hsa-miR-26b-5p
- hsa-miR-6831-5p
- hsa-miR-1827
- hsa-let-7a-5p
- hsa-miR-98-5p
- hsa-let-7f-5p
- hsa-miR-665
- hsa-miR-1245b-3p
- hsa-miR-4715-3p
- hsa-miR-4436a
- hsa-miR-377-5p
- hsa-miR-202-3p
- hsa-miR-7855-5p
- hsa-miR-5000-3p
- hsa-miR-4458
- hsa-miR-22-5p
- hsa-let-7c-5p
- hsa-miR-6758-5p
- hsa-miR-6086
- hsa-miR-2467-3p
- hsa-miR-4257
- hsa-miR-2116-5p
- hsa-let-7d-5p
- hsa-miR-6856-5p
- hsa-let-7i-5p
- hsa-miR-4695-5p
- hsa-let-7e-5p
- hsa-miR-4710
- hsa-miR-6844
- hsa-miR-8485
- hsa-miR-182-3p
- hsa-miR-650
- hsa-miR-597-3p
- hsa-miR-152-5p
- hsa-miR-3612

microRNA set: CPA4
